SGMS2
Homo sapiens, miEAA, miRTarBase mature

microRNAs (28):
hsa-miR-548ah-5p, hsa-miR-192-5p, hsa-miR-3613-3p, hsa-miR-4483, hsa-miR-615-3p, hsa-miR-6756-5p, hsa-miR-6736-5p, hsa-miR-548t-5p, hsa-miR-3668, hsa-miR-885-3p, hsa-miR-3689e, hsa-miR-1293, hsa-miR-3689a-5p, hsa-miR-3689f, hsa-miR-3609, hsa-miR-548az-5p, hsa-miR-375-3p, hsa-miR-6745, hsa-miR-6766-5p, hsa-miR-133a-3p, hsa-miR-1262, hsa-miR-363-5p, hsa-miR-190a-5p, hsa-miR-3689b-5p, hsa-miR-190b-5p,
hsa-miR-7852-3p, hsa-miR-6741-5p, hsa-miR-4701-3p
